# DHR-2 domain

Organism: Homo sapiens
Source: Harmonizome dataset InterPro Predicted Protein Domain Annotations
Set type: protein domain
Association: protein-protein domain associations by sequence similarity to domain signatures
Measurement: association by computational motif search

Genes (11):
- DOCK1 (dedicator of cytokinesis 1)
- DOCK10 (dedicator of cytokinesis 10)
- DOCK11 (dedicator of cytokinesis 11)
- DOCK2 (dedicator of cytokinesis 2)
- DOCK3 (dedicator of cytokinesis 3)
- DOCK4 (dedicator of cytokinesis 4)
- DOCK5 (dedicator of cytokinesis 5)
- DOCK6 (dedicator of cytokinesis 6)
- DOCK7 (dedicator of cytokinesis 7)
- DOCK8 (dedicator of cytokinesis 8)
- DOCK9 (dedicator of cytokinesis 9)

Link: https://www.ebi.ac.uk/interpro/entry/IPR027357
